bone development disease
Saccharomyces cerevisiae S288C, Alliance of Genome Resources disease annotations

A bone disease that results in abnormal growth and development located in bone or located in cartilage.

Identifier: DOID:0080006
Synonyms: bone dysplasia; bone dysplasias; developmental bone disease; developmental bone diseases
Parent terms: is a bone disease; is a Developmental Disease
Child terms with annotated genes: craniolenticulosutural dysplasia (2); FICUS syndrome (1); mandibuloacral dysplasia (1); SHOX-related short stature (1); clubfoot (5); Proteus syndrome (1); Marfan syndrome (2); dysostosis (35); osteochondrodysplasia (64); Dwarfism (37)
Evidence codes: IEA electronic annotation

Associated genes (8):
- ENV9 (Env9p): implicated via orthology, IEA based on Wwox (Rno)
- ULA1 (Ula1p): implicated via orthology, IEA based on NAE1 (Hsa)
- SSC1 (Hsp70 family ATPase SSC1): implicated via orthology, IEA based on HSPA9 (Hsa)
- ERG24 (delta(14)-sterol reductase): implicated via orthology, IEA based on LBR (Hsa)
- GNA1 (glucosamine 6-phosphate N-acetyltransferase): implicated via orthology, IEA based on GNPNAT1 (Hsa)
- ECM10 (Hsp70 family ATPase ECM10): implicated via orthology, IEA based on HSPA9 (Hsa)
- RET2 (coatomer subunit delta): implicated via orthology, IEA based on ARCN1 (Hsa)
- PAC2 (Pac2p): implicated via orthology, IEA based on TBCE (Hsa)

Further genes annotated to more specific terms (131):
- RPA135 (DNA-directed RNA polymerase I core subunit RPA135)
- SEC12 (Sar family guanine nucleotide exchange factor SEC12)
- YPR003C (uncharacterized protein)
- EUG1 (protein disulfide isomerase EUG1)
- LSM1 (Lsm1p)
- FIG4 (phosphatidylinositol-3,5-bisphosphate 5-phosphatase)
- PCT1 (choline-phosphate cytidylyltransferase)
- ORM2 (sphingolipid homeostasis protein ORM2)
- SEC23 (GTPase-activating protein SEC23)
- YDL114W (short-chain dehydrogenase/reductase)
- CUS1 (U2 snRNP complex subunit CUS1)
- EMP65 (Emp65p)
- GPX1 (glutathione peroxidase GPX1)
- RRP4 (exosome non-catalytic core subunit RRP4)
- CNA1 (calcineurin catalytic subunit A)
- PSD1 (phosphatidylserine decarboxylase 1)
- RPC40 (DNA-directed RNA polymerase core subunit RPC40)
- DNA2 (bifunctional ATP-dependent DNA helicase/ssDNA endodeoxyribonuclease DNA2)
- PAM16 (import motor complex subunit PAM16)
- MET14 (adenylyl-sulfate kinase)
- MYO1 (myosin 1)
- ERG26 (sterol-4-alpha-carboxylate 3-dehydrogenase (decarboxylating))
- SEC15 (Rab GTPase-binding exocyst subunit SEC15)
- TDA5 (Tda5p)
- SFA1 (bifunctional alcohol dehydrogenase/S-(hydroxymethyl)glutathione dehydrogenase)
- YKE4 (Zn(2+) transporter YKE4)
- TRE2 (putative zinc metalloprotease)
- SEC4 (Rab family GTPase SEC4)
- NMA1 (nicotinamide-nucleotide adenylyltransferase NMA1)
- RPO21 (DNA-directed RNA polymerase II core subunit RPO21)
- NCP1 (NADPH--hemoprotein reductase)
- VPH1 (H(+)-transporting V0 sector ATPase subunit a)
- NTE1 (lysophospholipase)
- GPA1 (guanine nucleotide-binding protein subunit alpha)
- ATP7 (F1F0 ATP synthase subunit d)
- CPR2 (peptidylprolyl isomerase CPR2)
- SDO1 (guanine nucleotide exchange factor SDO1)
- ZWF1 (glucose-6-phosphate dehydrogenase)
- PHO90 (SPX domain-containing inorganic phosphate transporter)
- PUS7 (pseudouridine synthase PUS7)
- RAD1 (ssDNA endodeoxyribonuclease RAD1)
- CCH1 (calcium channel protein CCH1)
- ERD2 (Erd2p)
- IME2 (protein kinase IME2)
- NEL1 (GTPase-activating protein NEL1)
- SEC20 (Sec20p)
- RIA1 (GTPase RIA1)
- PHO87 (SPX domain-containing inorganic phosphate transporter)
- DPH1 (2-(3-amino-3-carboxypropyl)histidine synthase)
- TIF6 (translation initiation factor 6)
- CMP2 (calcineurin catalytic subunit A)
- IRA2 (Ras GTPase activating protein IRA2)
- MEU1 (S-methyl-5-thioadenosine phosphorylase)
- YBT1 (bile acid-transporting ATPase YBT1)
- RCH1 (Rch1p)
- HRQ1 (ATP-dependent 3'-5' DNA helicase)
- GUP1 (O-acyltransferase)
- NMA2 (nicotinamide-nucleotide adenylyltransferase NMA2)
- RPL13B (60S ribosomal protein eL13 RPL13B)
- RPS28A (40S ribosomal protein eS28 RPS28A)
- BEM1 (phosphatidylinositol-3-phosphate-binding protein BEM1)
- YVC1 (Yvc1p)
- FKH1 (forkhead family transcription factor FKH1)
- PEX5 (Pex5p)
- FRE5 (putative ferric-chelate reductase)
- SIF2 (Sif2p)
- GPX2 (glutathione peroxidase GPX2)
- URA1 (dihydroorotate dehydrogenase)
- RAD28 (Rad28p)
- PHO91 (Pho91p)
- KIN28 (TFIIH complex serine/threonine-protein kinase subunit KIN28)
- POP1 (ribonuclease P/MRP protein subunit POP1)
- HSH49 (U2 snRNP complex subunit HSH49)
- RAD2 (ssDNA endodeoxyribonuclease RAD2)
- FAL1 (ATP-dependent RNA helicase FAL1)
- SKO1 (Sko1p)
- SCH9 (serine/threonine protein kinase SCH9)
- RPS28B (40S ribosomal protein eS28 RPS28B)
- FUN30 (DNA-dependent ATPase FUN30)
- SSL2 (TFIIH/NER complex ATPase/helicase subunit SSL2)
- YHP1 (Yhp1p)
- MUS81 (Mus81p)
- STE24 (zinc metalloprotease)
- PEX7 (Pex7p)
- TRE1 (Tre1p)
- RAD3 (TFIIH/NER complex ATP-dependent 5'-3' DNA helicase subunit RAD3)
- RSP5 (NEDD4 family E3 ubiquitin-protein ligase)
- PIM1 (ATP-dependent Lon protease PIM1)
- AIM14 (putative metalloreductase)
- SAS3 (histone acetyltransferase)
- VMR1 (putative ATP-binding cassette multidrug transporter VMR1)
- PHO8 (alkaline phosphatase PHO8)
- RPL13A (60S ribosomal protein eL13 RPL13A)
- TPM1 (tropomyosin TPM1)
- YOX1 (Yox1p)
- DPH5 (diphthine synthase)
- ROM2 (Rho family guanine nucleotide exchange factor ROM2)
- TSR2 (Tsr2p)
- CPR5 (peptidylprolyl isomerase family protein CPR5)
- STV1 (H(+)-transporting V0 sector ATPase subunit a)
- PLC1 (phosphatidylinositol phospholipase C)
- GPI10 (putative glycosylphosphatidylinositol-alpha 1,2 mannosyltransferase)
- IRA1 (GTPase-activating protein IRA1)
- HUT1 (UDP-galactose transporter HUT1)
- RPA190 (DNA-directed RNA polymerase I core subunit RPA190)
- MEC1 (protein kinase MEC1)
- MET3 (sulfate adenylyltransferase)
- RTG3 (Rtg3p)
- FRE8 (putative ferric-chelate reductase)
- ARC15 (Arc15p)
- RAD26 (DNA-dependent ATPase RAD26)
- HDA1 (histone deacetylase HDA1)
- HYR1 (peroxiredoxin HYR1)
- ROM1 (Rho family guanine nucleotide exchange factor ROM1)
- SLP1 (Slp1p)
- COG4 (Golgi transport complex subunit COG4)
- PDE2 (3',5'-cyclic-nucleotide phosphodiesterase PDE2)
- RAD10 (DNA repair protein RAD10)
- TRS20 (TRAPP subunit TRS20)
- GUP2 (putative O-acyltransferase)
- PEX9 (Pex9p)
- RPS23B (40S ribosomal protein uS12 RPS23B)
- RPL10 (60S ribosomal protein uL16 RPL10)
- SNU114 (U5 snRNP GTPase SNU114)
- FUS3 (mitogen-activated serine/threonine-protein kinase FUS3)
- DPH2 (2-(3-amino-3-carboxypropyl)histidine synthase)
- RPC19 (DNA-directed RNA polymerase core subunit RPC19)
- DUR3 (Dur3p)
- KSS1 (mitogen-activated serine/threonine-protein kinase KSS1)
- SFB3 (Sfb3p)
- RPS23A (40S ribosomal protein uS12 RPS23A)
